Saffold virus capsid protein VP1
Homo sapiens, Enrichr library Virus-Host PPI P-HIPSTer 2020

Set type: human proteins that interact, or are predicted to interact, with a virus or viral protein
Resource: http://phipster.org/

Genes (13):
- B2M (beta-2-microglobulin)
- BRCA1 (BRCA1 DNA repair associated)
- CD8A (CD8 subunit alpha)
- CDK2 (cyclin dependent kinase 2)
- ELAVL1 (ELAV like RNA binding protein 1)
- FN1 (fibronectin 1)
- GRB2 (growth factor receptor bound protein 2)
- ITGA4 (integrin subunit alpha 4)
- LILRB1 (leukocyte immunoglobulin like receptor B1)
- NPM1 (nucleophosmin 1)
- SRC (SRC proto-oncogene, non-receptor tyrosine kinase)
- STAT1 (signal transducer and activator of transcription 1)
- VCAM1 (vascular cell adhesion molecule 1)
